# neutrophil extravasation (GO:0072672)

Organism: Mus musculus
Source: miEAA, GO Annotations indirect mature

microRNAs (4):
mmu-miR-1193-3p, mmu-miR-27a-3p, mmu-miR-128-3p, mmu-miR-27b-3p
